Organism: Homo sapiens
Source: miEAA, miRWalk GO mature

microRNAs (11):
- hsa-miR-106b-5p
- hsa-miR-21-5p
- hsa-miR-101-3p
- hsa-let-7e-5p
- hsa-miR-361-3p
- hsa-miR-421
- hsa-miR-181a-5p
- hsa-miR-17-3p
- hsa-miR-26b-5p
- hsa-miR-92a-3p
- hsa-miR-1260b

microRNA set: GO0016274 protein arginine n methyltransferase activity
